Organism: Homo sapiens
Source: miEAA, miRTarBase mature

microRNAs (4):
- hsa-miR-6840-5p
- hsa-miR-4707-5p
- hsa-miR-26b-5p
- hsa-miR-124-3p

microRNA set: ICAM5
